# Photophobia

Organism: Homo sapiens
Source: Harmonizome dataset DisGeNET Gene-Phenotype Associations
Set type: phenotype
Association: gene-phenotype associations curated from genetic association studies
Measurement: genetic association by data aggregation from genome-wide association and other genetic association studies

Excessive sensitivity to light with the sensation of discomfort or pain in the eyes due to exposure to bright light. (Human Phenotype Ontology, HP_0000613)

Genes (225):
AIPL1 ANTXR1 SCAPER ESR1 PRCD CLRN1 NR2E3 ALDH3A2 DHDDS NOD2 MEFV CST6 AHSG TTC8 MC1R CACNA1C HLA-A VRK1 IL12A ERAP1 AP3B1 PCNA CNNM4 IMPDH1 AHR
ERCC4 TGFBI HARS1 MPLKIP PRPF6 PNPLA6 PRPF8 CNGA1 ERCC5 BBS2 TTLL5 LTBP2 CHST6 RTN4IP1 CNGA3 ITM2B PDE6C CEP250 CDHR1 TUB RIMS1 RPGR CABP4 OFD1 RGS9BP
ADCYAP1 RGR KIZ GJB2 RDH12 BEST1 CACNA1F GNAT2 MITF CRX SAG IKZF1 KCNV2 TYR PDE6G FAS ERCC2 OPN3 PER3 SPHK2 MPV17 MAK IL10 EYS IMPG2
PROM1 ERCC3 SLC7A14 NMNAT1 CACNA2D4 ERCC6 POMGNT1 SEMA4A POLA1 TAT TLR4 CRB1 REEP6 SNRNP200 FOXE3 CTNS OVOL2 PRPH2 RBP3 UBAC2 OCA2 UNC119 RP1 OPN1LW KLHL7
IFT140 PRPF4 KCNJ13 GTF2H5 PITPNM3 IL23R POLQ GJB6 LRAT RLBP1 IDH3B ATXN7 SRI GUCY2D DRAM2 RP9 PCARE KRT3 PCYT1A HGSNAT EDNRA PDE6B CERKL SCN1A TACSTD2
FSCN2 ARL2BP IFT172 LYST NUDT11 XPA ITGB6 CEP78 AP3D1 NRL CNGB1 RNF113A NLRP3 PIKFYVE SLC45A2 USH2A DDB2 SPATA7 FAM161A FOXC2 ABCA4 HLA-DRB1 KIAA1549 ARL6 MCOLN1
PDE6H CFAP418 RHO MAPT ALMS1 SLC6A19 AGBL5 MBTPS2 PER2 ROM1 GNB3 TIMM8A GUCA1A ADAM9 C4A PRPF3 CNGB3 NLRP1 TULP1 STAT4 POLH ZNF408 ZIC2 GTF2E2 GUCA1B
PLCD1 RGS9 NEK2 GPR143 MERTK TOPORS TNF CFAP410 OPN1MW OPA1 KRT12 RP2 IDH3A ELOVL1 POC1B SLC1A3 ARL3 KLRC4 RPGRIP1 CCR1 ST14 ZNF513 AIRE COL17A1 CLOCK
SLC24A5 RDH5 ATRX LRMDA HADHA ALDH2 DKK1 TP63 RAX2 IFT88 PRPF31 ARHGEF18 NES HLA-B RPE65 PDE6A AHI1 SLC39A4 XPC HK1 OPN4 ATF6 CA4 RAB28 DHX38

Link: https://www.disgenet.org/browser/0/1/0/C0085636
